Organism: Sus scrofa
Source: Gene Ontology annotations
Aspect: biological process
Evidence codes: IDA direct assay; IEA electronic annotation

Genes annotated directly (3):
- DAO (D-amino acid oxidase): involved in, IDA PMID:25425233; IEA
- ELANE (elastase, neutrophil expressed): involved in, IEA
- F2 (coagulation factor II, thrombin): involved in, IEA

GO term: neutrophil-mediated killing of gram-negative bacterium
The directed killing of a gram-negative bacterium by a neutrophil.
Identifier: GO:0070945
Synonyms: neutrophil mediated killing of gram-negative bacterium
Parent terms: is a neutrophil-mediated killing of bacterium; part of defense response to Gram-negative bacterium
